Abnormality of femur morphology
Homo sapiens, DisGeNET, all sources

UMLS: C4021750
Class: Anatomical Abnormality

Score 0.1 to 0.3 (33):
BRCA1, BRCA2, ERCC4, EXT1, EXT2, FANCA, FANCC, FANCD2, FANCE, FANCB, FANCF, FANCG, FBN1, FGFR3, FLNB, GLA, LTBP3, RAD51, RAD51C, SHOX, TBXAS1, XRCC2, GPC6, MAD2L2, UBE2T,
FANCL, RFWD3, FANCI, FANCM, TBL1XR1, PALB2, BRIP1, SLX4
